# Schwann cell, Eye

Organism: Homo sapiens
Source: CellMarker 2.0
Tissue: Eye
Condition: normal

Marker genes (3):
- CD9 (CD9 molecule): experiment (PMID 34584087)
- LGI4 (leucine rich repeat LGI family member 4): experiment (PMID 34584087)
- PLP1 (proteolipid protein 1): experiment (PMID 34584087)

Cell Ontology: CL:0002573
Papers: Multi-species single-cell transcriptomic analysis of ocular compartment regulons. Nature communications 2021 (PMID 34584087)
